Organism: Mus musculus (genes given as human orthologs)
Source: Harmonizome dataset MPO Gene-Phenotype Associations
Set type: phenotype
Association: gene-phenotype associations from phenotyping studies of knockout mice
Measurement: association by various assays depending on phenotype

Genes (36):
AKR1B1 B9D1 BAZ1B CASR CLEC2D COL4A5 CRH CYP24A1 FGF23 GALNT3 GNA11 GRHL3 GSE1 HBP1 HSPA4L JAK1 KL LIX1L MEN1 MPZL3 MRAP2 MYO7A NDFIP2 PTH1R RXFP2
SLC12A1 SLC25A4 SLC26A1 SLC34A1 SLC34A3 SLC4A4 TM9SF4 UMOD WDR37 WHRN XDH

Gene list: increased circulating calcium level
Link: http://www.informatics.jax.org/searches/Phat.cgi?id=MP:0000194
